hsa-miR-132
Homo sapiens, Harmonizome dataset TargetScan Predicted Conserved microRNA Targets

Link: http://www.targetscan.org/cgi-bin/targetscan/vert_70/targetscan.cgi?mirg=hsa-miR-132
Set type: microRNA
Association: target gene-microRNA associations predicted using conserved miRNA seed sequences
Measurement: association by computational motif search

Genes (403):
TIMM9, GDF5, LEMD3, EP300, CDK19, USP38, BRWD1, SAP30L, GRM3, USP9X, CALU, DPYSL3, MEX3C, BOLL, FAM91A1, MIDEAS, SRGAP2, MYCBP2, CACNG2, FOXA1, TTK, HHIP, TJAP1, ANKRD29, E2F5,
PAIP2, SOX5, SLC25A28, GAPVD1, LRRFIP1, CSDE1, CAMSAP2, USP9Y, PDE7A, DAZAP2, MAPKAP1, NTNG1, DYNC1LI2, MIA3, SLC26A7, SREBF1, CDHR3, SALL1, GTF2H1, SEMA4G, NACC2, ADCY3, LSM11, CLMN, ARHGEF11,
SLC30A6, SERP1, NREP, JOSD1, FOXO3, ACVR2B, H2AZ1, APAF1, CBLL1, MAPK3, MED9, SPRY1, TMEM106B, SIRT1, CDC40, TUT4, AMOT, BCAN, SS18, HIP1R, C8orf44-SGK3, SGK3, SEMA6A, CCN2, CAMTA1,
FBXO21, ISL1, SETD5, KCNJ18, DYRK2, SCN3A, RAB15, ANP32A, SLC31A1, GPD2, EPB41, PCDH10, RPP14, SCN2A, VPS41, SLC6A1, ANKRD40, SCN1A, SSH2, TAF4B, LARGE1, GOLM1, SPPL3, RB1, CSRNP3,
L3MBTL3, PTBP2, CREB5, CFL2, NRCAM, RBM12, C19orf47, PALM2AKAP2, INTS6, TLN2, COL5A2, RGS7BP, CCDC71L, TMEM51, DUSP9, TADA2B, DCC, MAPT, TUSC2, DNAJA2, TRMT13, DIPK2B, SRGAP1, RASA1, BTAF1,
SPAST, LIN28B, HMGXB4, PCGF3, KCNJ12, HUNK, CELSR3, SLAIN2, KDM5B, NRG2, ETV1, QTMAN, ARHGAP32, OTUD3, HBEGF, SPTSSA, PAPOLA, SMAD2, EGR1, FGF7, ABHD5, NR4A2, BRCA1, NFYA, SLC23A2,
ZFC3H1, RTF1, SLC2A1, HNRNPU, NMNAT2, ARFGAP2, GRSF1, FAT2, H3-3B, PPP2CB, FKBP2, ARID1B, FEM1C, SV2A, MEF2A, CAPRIN1, ZSWIM6, KIAA1549, TMEM43, LZTS3, JMY, SMAD5, EXTL2, CHD1, TCF15,
CC2D1B, SLC6A3, POM121, POM121C, RFX3, ELOC, ZNF395, CNOT2, JPT1, SEC16A, DCUN1D3, PPP2R5C, CBFA2T2, SPIN1, CPSF6, EIF2S3, ZBTB18, ZNF644, NMT2, KCNK2, ANKRD34C, SPRYD7, CRACD, TCF7L1, ARIH1,
CDKN1A, BICRAL, HMGA2, FBXL20, RAB1A, ADAMTS6, PRICKLE2, RAB6B, OSBPL8, HIC2, RNF24, NCALD, YWHAG, GNB1, EIF4A2, ABCG4, FAM167A, HAO1, SALL3, IQSEC1, CLYBL, FXR1, HSD11B1, SP8, BNC2,
TSHZ2, ARHGEF40, OLFM1, ETNK1, ZFHX4, CRK, CHRNA5, MMGT1, BNIP2, MEPCE, FOXP2, PAX7, RORA, NET1, KHDRBS2, ARX, TAMALIN, FBXW11, DOK4, SEC62, MAP3K3, PRR14L, ZNF292, MAPKBP1, GATA2,
PPP2R5E, TMED5, DIAPH1, MECOM, BTG2, RAP2B, NFIB, DYNLL2, TMEM178B, SLITRK2, CEMIP2, PSMA2, VTI1A, AMD1, PDE10A, C21orf91, DGCR8, TCF7L2, GMFB, KITLG, CHST11, CDC42BPA, C11orf87, PRKD1, GNA12,
BTBD7, FBXO28, SOX4, ARID2, KBTBD13, ABR, TSC22D3, COL4A4, RAPGEF5, ARHGEF10, PAN3, MAPK1IP1L, MEIS1, PDE5A, MBP, MAMDC2, KSR2, BMP3, MTMR10, SAMTOR, CCDC88A, KDM5A, CWF19L1, HAPLN1, ADAMTS5,
PAM, ANO1, PTCH1, MMP16, ZNF362, FBXW7, VAPA, ITPKB, STX16, ARHGAP5, B4GALT6, PIK3R3, DCUN1D4, TMEM185B, PXN, RAPH1, CRTC1, GIGYF1, ZFYVE1, FOXO1, ACVR1, TRIB2, UBN1, NOVA1, RASSF3,
ASB1, KDM5C, CUX1, TUSC3, SIX4, AEBP2, COLQ, CTDSPL2, SLTM, PEA15, CLASP2, ATXN1, AFF2, FGFR3, ZNF516, SAMD12, QKI, NAP1L1, ZNF236, BBX, PDE7B, ZNF652, AFF4, SNX18, YIPF6,
PHF20L1, SPRED1, SHANK2, GAB1, SLC12A6, IRF1, RUNX1T1, SMARCA5, KDM7A, SRSF1, KCMF1, DCAF8, LMLN, SNX30, NCOR1, KCNA6, PRRT2, ZEB2, FOXP1, FRS2, KIF21B, PPP3CA, ALG10B, MAPK1, BSN,
OTULIN, MITF, CCDC117, ARK2N, MIB1, PPM1E, DESI2, ESRRG, FRMPD4, ZFX, SOX6, MAF, MEX3A, KCNN3, ELFN2, NFAT5, CCNT2, FOXN3, KPNA1, GSK3B, AGO1, RC3H1, MTF1, TEAD1, SLC1A2,
PHIP, ZBTB34, ADCY1
